Organism: Homo sapiens
Source: Harmonizome dataset GO Biological Process Annotations 2023
Set type: biological process
Association: gene-biological process associations from curated gene annotations
Measurement: association by literature curation

Genes (94):
- ABCA7 (ATP binding cassette subfamily A member 7)
- APEX1 (apurinic/apyrimidinic endodeoxyribonuclease 1)
- APOE (apolipoprotein E)
- ATCAY (ATCAY kinesin light chain interacting caytaxin)
- BIN1 (bridging integrator 1)
- BTG2 (BTG anti-proliferation factor 2)
- CALR (calreticulin)
- CAPRIN1 (cell cycle associated protein 1)
- CHRNA7 (cholinergic receptor nicotinic alpha 7 subunit)
- CLU (clusterin)
- CNOT1 (CCR4-NOT transcription complex subunit 1)
- CNOT10 (CCR4-NOT transcription complex subunit 10)
- CNOT9 (CCR4-NOT transcription complex subunit 9)
- CPEB3 (cytoplasmic polyadenylation element binding protein 3)
- CSNK2A1 (casein kinase 2 alpha 1)
- DAPK1 (death associated protein kinase 1)
- DAPK3 (death associated protein kinase 3)
- DDX3X (DEAD-box helicase 3 X-linked)
- DDX6 (DEAD-box helicase 6)
- DHFR (dihydrofolate reductase)
- DHX36 (DEAH-box helicase 36)
- EIF2AK2 (eukaryotic translation initiation factor 2 alpha kinase 2)
- EIF2AK3 (eukaryotic translation initiation factor 2 alpha kinase 3)
- EIF4A3 (eukaryotic translation initiation factor 4A3)
- EIF4E2 (eukaryotic translation initiation factor 4E family member 2)
- EIF4ENIF1 (eukaryotic translation initiation factor 4E nuclear import factor 1)
- ENC1 (ectodermal-neural cortex 1)
- EPHA4 (EPH receptor A4)
- EPRS1 (glutamyl-prolyl-tRNA synthetase 1)
- FMR1 (fragile X messenger ribonucleoprotein 1)
- FXR1 (FMR1 autosomal homolog 1)
- FXR2 (FMR1 autosomal homolog 2)
- GAPDH (glyceraldehyde-3-phosphate dehydrogenase)
- GGA3 (golgi associated, gamma adaptin ear containing, ARF binding protein 3)
- GIGYF2 (GRB10 interacting GYF protein 2)
- GRB7 (growth factor receptor bound protein 7)
- GZMB (granzyme B)
- IFRD2 (interferon related developmental regulator 2)
- IGF1 (insulin like growth factor 1)
- IGF2BP1 (insulin like growth factor 2 mRNA binding protein 1)
- IGF2BP2 (insulin like growth factor 2 mRNA binding protein 2)
- IGF2BP3 (insulin like growth factor 2 mRNA binding protein 3)
- IGFBP5 (insulin like growth factor binding protein 5)
- ILF3 (interleukin enhancer binding factor 3)
- LARP1 (La ribonucleoprotein 1, translational regulator)
- LIN28A (lin-28 RNA binding posttranscriptional regulator A)
- LSM14A (LSM14A mRNA processing body assembly factor)
- MALSU1 (mitochondrial assembly of ribosomal large subunit 1)
- MRPL13 (mitochondrial ribosomal protein L13)
- NANOS1 (nanos C2HC-type zinc finger 1)
- NANOS2 (nanos C2HC-type zinc finger 2)
- NANOS3 (nanos C2HC-type zinc finger 3)
- NHLRC1 (NHL repeat containing E3 ubiquitin protein ligase 1)
- NHLRC3 (NHL repeat containing 3)
- NTRK2 (neurotrophic receptor tyrosine kinase 2)
- NUCLEOLIN (nucleolin multifunctional protein)
- ORMDL1 (ORMDL sphingolipid biosynthesis regulator 1)
- ORMDL2 (ORMDL sphingolipid biosynthesis regulator 2)
- ORMDL3 (ORMDL sphingolipid biosynthesis regulator 3)
- PAIP2 (poly(A) binding protein interacting protein 2)
- PAIP2B (poly(A) binding protein interacting protein 2B)
- PATL2 (PAT1 homolog 2)
- PCIF1 (phosphorylated CTD interacting factor 1)
- PIN1 (peptidylprolyl cis/trans isomerase, NIMA-interacting 1)
- PRG3 (proteoglycan 3, pro eosinophil major basic protein 2)
- PRNP (prion protein (Kanno blood group))
- PUS7 (pseudouridine synthase 7)
- RACK1 (receptor for activated C kinase 1)
- RBM4 (RNA binding motif protein 4)
- RIDA (reactive intermediate imine deaminase A)
- RNF139 (ring finger protein 139)
- ROCK1 (Rho associated coiled-coil containing protein kinase 1)
- RPL13A (ribosomal protein L13a)
- RPS3 (ribosomal protein S3)
- RTN1 (reticulon 1)
- RTN2 (reticulon 2)
- RTN3 (reticulon 3)
- RTN4 (reticulon 4)
- SERBP1 (SERPINE1 mRNA binding protein 1)
- SHMT1 (serine hydroxymethyltransferase 1)
- SORL1 (sortilin related receptor 1)
- SPHK1 (sphingosine kinase 1)
- SYNCRIP (synaptotagmin binding cytoplasmic RNA interacting protein)
- TIA1 (TIA1 cytotoxic granule associated RNA binding protein)
- TOB1 (transducer of ERBB2, 1)
- TRIM2 (tripartite motif containing 2)
- TRIM3 (tripartite motif containing 3)
- TRIM71 (tripartite motif containing 71)
- TSC1 (TSC complex subunit 1)
- TYMS (thymidylate synthetase)
- YBX1 (Y-box binding protein 1)
- ZAR1 (zygote arrest 1)
- ZAR1L (zygote arrest 1 like)
- ZNF540 (zinc finger protein 540)

Set: negative regulation of amide metabolic process
Any process that stops, prevents, or reduces the frequency, rate or extent of the chemical reactions and pathways involving amides. (Gene Ontology, GO_0034249)
Link: http://amigo.geneontology.org/amigo/term/GO_0034249
